Organism: Nakaseomyces glabratus CBS 138
Source: Gene Ontology annotations
Aspect: biological process
Evidence codes: IEA electronic annotation

Genes annotated directly (1):
- CAGL0G02827g: acts upstream of or within, IEA

Further genes annotated to more specific terms (5):
- CAGL0F00671g
- CAGL0K01133g
- CAGL0K02783g
- CAP2 (F-actin-capping protein subunit beta)
- PFY1 (profilin)

GO term: cell-cell fusion
A cellular process in which two or more cells combine together, their plasma membrane fusing, producing a single cell. In some cases, nuclei fuse, producing a polyploid cell, while in other cases, nuclei remain separate, producing a syncytium.
Identifier: GO:0140253
Synonyms: cell cell fusion; plasma membrane fusion
Parent terms: is a cellular process
Child terms with annotated genes: cytogamy (6)
